microRNA set: OPN3
Species: Homo sapiens
Database: miEAA, NPInter mature

microRNAs (15):
- hsa-miR-520d-3p
- hsa-miR-3175
- hsa-miR-570-3p
- hsa-miR-524-3p
- hsa-miR-922
- hsa-miR-1305
- hsa-miR-183-3p
- hsa-miR-4272
- hsa-miR-885-3p
- hsa-miR-549a-3p
- hsa-miR-509-3p
- hsa-miR-513a-3p
- hsa-miR-1184
- hsa-miR-509-3-5p
- hsa-miR-205-3p
